nucleobase-containing compound transmembrane transporter activity
Homo sapiens, Harmonizome dataset GO Molecular Function Annotations 2015

Catalysis of the transfer of nucleobases, nucleosides, nucleotides and nucleic acids from one side of a membrane to the other. (Gene Ontology, GO_0015932)

Link: http://amigo.geneontology.org/amigo/term/GO:0015932
Set type: molecular function

Genes (32):
- ABCC11 (ATP binding cassette subfamily C member 11)
- AQP9 (aquaporin 9)
- SIDT1 (SID1 transmembrane family member 1)
- SIDT2 (SID1 transmembrane family member 2)
- SLC23A1 (solute carrier family 23 member 1)
- SLC23A2 (solute carrier family 23 member 2)
- SLC25A17 (solute carrier family 25 member 17)
- SLC25A19 (solute carrier family 25 member 19)
- SLC25A24 (solute carrier family 25 member 24)
- SLC25A26 (solute carrier family 25 member 26)
- SLC25A33 (solute carrier family 25 member 33)
- SLC25A36 (solute carrier family 25 member 36)
- SLC25A4 (solute carrier family 25 member 4)
- SLC25A42 (solute carrier family 25 member 42)
- SLC25A5 (solute carrier family 25 member 5)
- SLC25A6 (solute carrier family 25 member 6)
- SLC28A1 (solute carrier family 28 member 1)
- SLC28A2 (solute carrier family 28 member 2)
- SLC28A3 (solute carrier family 28 member 3)
- SLC29A1 (solute carrier family 29 member 1 (Augustine blood group))
- SLC29A2 (solute carrier family 29 member 2)
- SLC29A3 (solute carrier family 29 member 3)
- SLC29A4 (solute carrier family 29 member 4)
- SLC35A1 (solute carrier family 35 member A1)
- SLC35A2 (solute carrier family 35 member A2)
- SLC35A3 (solute carrier family 35 member A3)
- SLC35A5 (solute carrier family 35 member A5)
- SLC35B1 (solute carrier family 35 member B1)
- SLC35B2 (solute carrier family 35 member B2)
- SLC35B4 (solute carrier family 35 member B4)
- SLC35D1 (solute carrier family 35 member D1)
- SLC35D2 (solute carrier family 35 member D2)
